Signalling to RAS
Homo sapiens, miEAA, miRPathDB Reactome mature

microRNAs (13):
hsa-miR-200c-3p hsa-miR-543 hsa-miR-27a-3p hsa-miR-181a-5p hsa-miR-365a-3p hsa-miR-200a-3p hsa-miR-429 hsa-miR-6757-3p hsa-miR-4632-3p hsa-let-7a-5p hsa-miR-200b-3p hsa-miR-433-3p hsa-miR-124-3p
